Organism: Homo sapiens
Source: miEAA, NPInter mature

microRNAs (47):
hsa-miR-4282 hsa-miR-513a-3p hsa-miR-3145-3p hsa-miR-33a-3p hsa-miR-302d-3p hsa-miR-33b-3p hsa-miR-1256 hsa-miR-548p hsa-miR-1248 hsa-miR-30a-3p hsa-miR-19a-3p hsa-miR-2116-3p hsa-miR-302b-3p hsa-miR-527 hsa-miR-19b-1-5p hsa-miR-148b-3p hsa-miR-146a-3p hsa-miR-138-2-3p hsa-miR-182-3p hsa-miR-200a-3p hsa-miR-30d-3p hsa-miR-129-2-3p hsa-miR-2115-3p hsa-miR-1179 hsa-miR-30c-1-3p
hsa-miR-518a-3p hsa-miR-548l hsa-miR-548b-3p hsa-miR-30e-3p hsa-miR-600 hsa-miR-3133 hsa-miR-499a-3p hsa-miR-146b-3p hsa-miR-550a-3p hsa-miR-557 hsa-miR-624-3p hsa-miR-507 hsa-miR-19b-2-5p hsa-miR-3171 hsa-miR-590-3p hsa-miR-450b-3p hsa-miR-200c-3p hsa-miR-708-3p hsa-miR-223-3p hsa-miR-30b-3p hsa-miR-130b-3p hsa-miR-200b-3p

microRNA set: C1orf174
